Organism: Schizosaccharomyces pombe
Source: PomBase single-locus phenotype annotations

Genes whose perturbation gives this phenotype (8):
- rad51 (RecA family recombinase RAD51): rad51delta (deletion, Chromatin immunoprecipitation experiment) PMID:28475874
- rad52 (DNA recombination mediator Rad52 (previously Rad22)): rad52delta (deletion, Chromatin immunoprecipitation experiment) PMID:28475874
- rad3 (ATR checkpoint kinase Rad3): rad3delta (deletion, Chromatin immunoprecipitation experiment) PMID:24806966
- rpn10 (proteasome regulatory particle base subunit RPN10): rpn10delta (deletion, gel electrophoresis) PMID:38917328
- pku70 (Ku domain protein Pku70): pku70delta (deletion, Other) PMID:33568651; pku70delta (deletion, quantitative PCR) PMID:29215009
- pli1 (SUMO E3 ligase Pli1): pli1delta (deletion, Chromatin immunoprecipitation experiment) PMID:33159083
- crb2 (DNA repair protein): crb2delta (deletion, microscopy) PMID:29697047
- rev7 (DNA polymerase zeta Rev7): rev7delta (deletion, microscopy) PMID:29697047

Phenotype: increased DNA resection during replication fork processing
A cell phenotype observed in the vegetative growth phase of the life cycle in which the extent of DNA resection upstream of a stalled replication fork is greater than normal. DNA resection is the 5'-to-3' degradation of one strand of DNA, leaving a stretch of single-stranded DNA.
Identifier: FYPO:0004251
Synonyms: increased DNA resection during replication fork processing during vegetative growth; increased DNA resectioning during replication fork processing; increased extent of DNA resection during replication fork processing; increased extent of exonucleolytic DNA cleavage during replication fork processing
Parent terms: is a abnormal replication fork processing
